Organism: Homo sapiens
Source: Harmonizome dataset GO Biological Process Annotations
Set type: biological process
Association: gene-biological process associations from curated gene annotations
Measurement: association by literature curation

Genes (10):
NHERF4, PDE2A, APOE, CD36, KCNC2, IRAG1, PDE3A, PDE9A, PRKG1, EDNRB

Gene set: cgmp-mediated signaling
Any intracellular signal transduction in which the signal is passed on within the cell via cyclic GMP (cGMP). Includes production of cGMP, and downstream effectors that further transmit the signal within the cell. (Gene Ontology, GO_0019934)
Link: http://amigo.geneontology.org/amigo/term/GO:0019934
